granulocyte chemotaxis
Rattus norvegicus, Gene Ontology annotations

The movement of a granulocyte in response to an external stimulus.

Identifier: GO:0071621
Parent terms: is a leukocyte chemotaxis; is a granulocyte migration
Child terms with annotated genes: basophil chemotaxis (1); neutrophil chemotaxis (55); eosinophil chemotaxis (13)
Aspect: biological process
Evidence codes: IEA electronic annotation; ISO sequence orthology; ISS sequence or structural similarity

Genes annotated directly (4):
- Anxa1 (annexin A1): involved in, ISS; ISO
- Ccl3 (C-C motif chemokine ligand 3): involved in, ISS; ISO
- Il17ra (interleukin 17 receptor A): involved in, ISO
- Il17rc (interleukin 17 receptor C): involved in, IEA; ISO

Further genes annotated to more specific terms (64):
Ccl1 Cx3cl1 Edn3 S100a8 Itga9 Ppia Fcer1g Jaml Cxcl9 Il1b Vav1 Cxcl13 Ccr3 Cxcl3 LOC134481532 Gpr35 Ccl11 Cklf Syk Pla2g1b Ccl12 Bsg Ccl2 Ccl4 Scg2
Gbf1 Cxcl2 Itgam Itgb2 Ccl5 Pde4b Itga1 Cxadr Pf4 Ccl24 Fcgr2a Pde4d Spp1 Cxcl1 Pik3ca Pikfyve Ifng Prex1 Trem3 C5ar1 Cxcl10 Ppib Csf3r Dpep1 Vegfa
Srp54a Cxcr1 Trem1 Prkca S100a9 Ccl7 Cxcl17 Lgals3 Tgfb2 Edn2 Cxcr2 Vav3 Ppial4d Cxcl6
